mitotic cytokinesis checkpoint signaling
Bos taurus, Gene Ontology annotations

A signaling process that contributes to a mitotic cell cycle checkpoint that detects a defect in cytokinesis and prevents further rounds of nuclear division until cytokinesis is completed.

Identifier: GO:0044878
Synonyms: mitotic cytokinesis checkpoint; signal transduction involved in mitotic cytokinesis checkpoint; signaling pathway involved in mitotic cytokinesis checkpoint; signalling cascade involved in mitotic cytokinesis checkpoint
Parent terms: is a mitotic cell cycle checkpoint signaling; is a negative regulation of G2/M transition of mitotic cell cycle
Aspect: biological process
Evidence codes: IEA electronic annotation; IMP mutant phenotype

Genes annotated directly (4):
- AURKB (aurora kinase B): involved in, IMP PMID:22422861; IMP PMID:24814515
- CHMP4C (charged multivesicular body protein 4C): involved in, IEA
- VPS4A (vacuolar protein sorting 4 homolog A): involved in, IEA
- ZFYVE19 (zinc finger FYVE-type containing 19): involved in, IEA
